# Brd4 (bromodomain containing 4) (part 3 of 5)

Organism: Mus musculus
Source: TFLink, small- and large-scale evidence

Targets, continued:
Smarcc2, 4930522L14Rik, Atp5f1d, Zdbf2, Colgalt2, Klra17, L1cam, Tmem79, Reps2, Ptpn1, Myo5a, Clec5a, Dmac1, Wars2, Agl, Prickle3, Zscan21, Ttc36, Hivep2, Trim55, Zfp958, Arl6ip1, Tnfrsf11b, Sec23b, Zscan22,
Plagl1, Tfrc, Cyp4a10, Ophn1, Tbc1d22b, Slc12a4, Ctf1, Orm1, Fam199x, Oas1g, Rimbp2, Ajm1, Ufsp2, Trav13-2, Synpr, Lst1, Slc26a8, Tmed1, Ccdc85b, Trip13, Map3k5, Sobp, Dnah7b, Fgf9, Bpgm,
Pcdhgb2, Nos3, Cttnbp2, Get3, Hhex, Atp6v1f, Srrm2, Pax2, Elmod1, Pmepa1, 1600014C23Rik, Nup214, Myh2, Pfn3, Ptrh1, Lrrc3c, Unc45a, Tubgcp2, Slc25a39, Ybx2, Pkp3, Zfp384, Sez6, Kifbp, Fdxr,
Ift74, Gimap6, Endog, Cer1, Ccnb1ip1, Mims1, Evi5l, Snx20, Ccdc22, Nfe2l3, Fbxl4, Sipa1, Bcl2l13, Sfi1, Zfp324, Wdr83os, Il10ra, Ercc1, Smim30, Svopl, Mertk, Lrch2, C1rl, Emid1, Slc35e3,
Hexa, Bcl2l11, Dcn, Terf1, Gpatch4, Ift70a1, Ighm, Clcn4, Bcl9l, Pcmtd2, Clcc1, Arvcf, Tmod1, Phldb3, Btnl9, Tsr2, Mov10, Pomt2, Nectin3, Spag16, Parvb, Cyct, Ssh2, Drg1, Ppp1r3a,
Elf3, Map2k7, Slc4a4, Ncs1, Mtnd4, Or8c9, Lrch1, Hrh3, Barhl2, Top1mt, F12, Cept1, Emd, Cntn1, Col15a1, Zfp763, 4933424G06Rik, Sacs, Gm3248, Gon7, Obi1, Slc34a3, Epc2, Ccdc150, Radx,
Hook2, Il17rc, 4930524J08Rik, Rasgef1a, Gm28047, Pex1, Rab8a, Tmem259, Dll4, Plekhf2, Tagln3, Ugt2b36, Zmynd10, Cep170, Ndufaf2, Ankrd11, Prmt7, Tedc1, Mfsd12, Chmp3, Cyb5r4, Rfx4, Mtus2, Zfp13, Il17rd,
Shd, Cacna1c, Ate1, Cyp4b1, Serpina3i, Aoc1, Slc29a3, Capn12, Igf2r, Slc20a2, Tdg, Fbxo42, Col20a1, Ca11, Hrk, Smad1, Parvg, Phtf1, Hacd4, Skic2, Rdm1, Dio3, Fam90a1a, Snai1, Kdf1,
Lrrc30, Gnb1l, Mrpl39, Slc39a7, Efhd1, Nat9, Exoc7, Atp8b1, S100a1, Rtcb, Amt, Oaz1, Acox3, Fgl2, Atp6v0e, Fxyd1, Cdipt, Nedd9, Abcb9, Prm2, Sec13, Anapc5, Gstm3, Ccn2, Drc10,
Cth, Zfp493, Ldhal6b, Ifrd2, Zfp111, Rnmt, Lsm4, Ighv1-61, Tbx3, Med10, Glt6d2, Echs1, Lpcat4, Parp8, Nlrp1b, Frmpd1, Dctn5, Gltp, Dcps, Uox, Nusap1, Hcn3, Rbm43, Zfp771, Ift27,
Polr3f, Tbc1d5, Atrnl1, Srsf3, Isl1, Pou2f2, Bbs5, Tmem114, Or8g23, C1ql4, Plekha7, Tmx2, Thoc2l, Atg4a, Slc19a3, Zfyve21, Prss47, Glyctk, Thap12, Pias3, 6330409D20Rik, Aldoc, Lyve1, Tyrp1, A730049H05Rik,
Fsd1, Pglyrp2, Stard13, Wdr36, Srcin1, Cd200r1l, Ell3, Slc5a6, Rap2a, Pfn2, Kcnh4, Cyp3a13, Cggbp1, Syn2, Garin5a, Pmf1, Tsg101, Gm21738, Sema7a, Rnpepl1, Mrpl35, Gpt, Psmc1, Sltm, Isca2,
Foxf2, Bnip3l, Tlr1, Lmf2, Prg3, Pex12, Zc2hc1c, Clstn2, Polr1f, Wdr75, Acot11, Cep120, Atp2a1, Cct2, Cpxm1, Elovl7, Man1a, Cd27, Bnip5, Mtnr1a, Brwd1, D930020B18Rik, Fezf1, Gm10406, Kcnma1,
Sult2a8, Plekhg3, Fbxl19, Myl9, Arl5c, Suds3, Plekhg2, Gatm, Otogl, Ubl7, Traj19, Zp1, Wbp11, Bacc1, Dnajb8, Kcne5, Ctdp1, Gpc1, Hepacam2, Actrt3, Iqsec3, Atp5me, Nudt16l1, Col23a1, Snx25,
Bahd1, Arpp19, Gata6, Dus2, Pclaf, Ccdc146, Ccdc192, Amz1, Sox14, Ptprc, Arpin, Cherp, Dgat1, Rftn2, Btk, Wfdc3, Sfxn3, Cbfa2t3, Rccd1, Taf7l, Lysmd1, Angptl8, Gmfb, Cyp26c1, Slc7a9,
Vmn1r73, Mob4, Rnf220, Sf3b4, Oxsm, Kctd12, Plekhd1, Cct5, Plec, Ms4a19, Ifi30, Rrm1, Cep295, Pdcl2, Ralgapb, Cldn4, Cacnb1, Gm42791, Tbl1xr1, Mettl28, Rpl32, Cdc42ep2, Arel1, Apoa2, Arcn1,
Coq3, Scara5, Abca8a, Gan, Pus1, Glmn, Zfp52, Bmal1, Traf3ip2, Strap, Tmprss11g, Haus7, Brox, Socs5, Zyx, Lrriq4, Or2i1, Tial1, Uqcc1, Rasgef1c, Gsta3, Kbtbd4, Prrg1, Arhgap25, Nr1h3,
Pigx, Ccdc3, Ascl4, Piezo2, Stat5b, Rpp25, Tas2r138, Ctsc, Scn2a, Vwa8, Ncan, Rad51, Zfp653, Men1, Ndst2, Grip1, Coq4, Dcaf17, Efcab12, Cacna1a, Paip2, Stpg1, Bbs9, Ar, Matn1,
H2-Ab1, Klk1, Cd163, Bgn, Tnfrsf10b, Efcab10, Adgrg3, Rhog, G3bp1, Ndufb10, Itga1, Fbxo31, Ctnnb1, Ypel5, Strada, Ccno, Ulk3, Havcr2, Plpp3, Slc25a40, Kcnk10, Gfod2, Usp13, BC049762, Arf6,
Cetn2, Ndor1, Tmed5, Rab5c, Slc2a5, Mdh1b, Kcnc4, Frmd4a, Ctcf, Marchf4, Ppm1l, Fam178b, Pcdhga7, Ifit2, Tysnd1, Krtap12-21, Fbxl6, Clec12a, Sirt2, Dzip1, Ergic3, Mthfd2l, Lrrc66, Adig, Fam217b,
Ccdc85c, Cdh2, Maf, Crk, Tcea1, Rnaset2b, Tsen54, A830005F24Rik, Ighv2-6, Dicer1, Dsp, Adra1a, Ighv1-71, Vmn2r96, Fut2b, Odr4, Plp2, Pdhx, Tom1, Npr3, Dok2, Grin2c, Nr5a2, Osm, Mroh4,
Lrrc10, Gmps, 4930503L19Rik, Il10, Nmnat1, Mis18a, Rer1, Tlr11, Cxcr4, Zbtb26, Foxn2, Mgat5, Reps1, Plcxd3, B4galnt2, Pag1, Ric1, Zfp941, Tlcd3a, Xxylt1, Tmem158, Nid2, Gm11175, Adh5, Tpbg,
Stbd1, P2ry14, Eral1, Mrpl1, Sec14l3, Adcy8, Mylip, Lrch3, Stk40, Klhl18, Raet1e, Dph7, Tgm5, Ifi213, Ptpn14, Csnk2b, Pofut2, Sec24b, Pinx1, Mettl18, Trmt61a, Gabra5, Ube3d, Cngb1, Scel,
Zbtb47, Zfp54, Mllt10, Lrfn5, Smyd4, Polr3d, Odf4, Eif3c, Defb1, Itga7, Nectin4, Ca13, Sptan1, Tdp2, Churc1, Ccdc191, B930094E09Rik, Prim2, Zfp467, Krt16, Otp, Aldh7a1, Grk4, Stx4a, Zfp82,
Fkbp9, Dpep2, Rmi1, Zfp981, Alg13, Ubb, Zfp9, H6pd, Mtfr1l, Sox30, Atg4c, Htr5a, Tmem64, Scnn1g, Acnat2, Rnf144a, Wasl, Kng1, Fam167a, Nfkb1, Uxs1, Snapc1, Klrc3, Rps24, Terb1,
Smc5, Rpl10l, Tada1, Zfp239, Preb, Zc3hav1l, Cdh3, Gpam, Ermap, Ighv8-5, Msx3, Itgb2, Cops3, Rpain, Tbxas1, Cyrib, Fbxo25, Snx19, Ccndbp1, Txndc12, Csgalnact1, Gm10961, Plekha5, Fam149b, Slc25a38,
Rasd2, Neurl4, Ephb6, Efcab6, Mob1b, Traj11, H3c2, Tgs1, D930048N14Rik, Ccdc125, Sdhaf4, Dmpk, Pbld1, Prickle2, Gss, Spred3, Tepsin, Dqx1, Mtm1, Gpr151, Or5m3, Cwf19l1, Mettl13, Ndufaf1, Lbx1,
Oaz2, Slc16a4, Synj2bp, Carmil1, Coxfa4, Zdhhc18, Gna13, Hectd2, Try10, Setd7, Syne4, Spef1, Pole3, Rab9, Cln3, Cibar1, Trib1, Tirap, Daw1, Cryzl1, Mrps24, Ripply3, Slc17a3, Mrps17, Pdss2,
Mutyh, Nxf1, Rnaseh2c, Kcp, Pnma2, Sec23ip, Tlr8, Vwa3b, Tie1, Osbpl2, Gm13889, Pcdhgb5, Bccip, Celf3, Anapc7, Fam53a, Zfp706, Sun1, Ggct, Atp5mk, Mrpl34, Zfp322a, Cinp, Plekhm2, Rab6a,
Hnrnpa2b1, Gpr150, Sprr1a, Nodal, Zfp985, Gask1b, Tmem231, Gprc5a, Asic5, Yars1, Cfap263, Dnai2, Spata2l, Bcl2a1b, Cecr2, Traj49, Cd160, Mettl27, Rpl27, Manea, Sf3b3, Acvrl1, S1pr2, 4930407I10Rik, Senp2,
Rad52, Fst, Apool, Star, Tmem139, Plk2, Cybb, Fktn, Asb13, Mapk13, Smim8, Tshb, Dnajb13, Syce2, Lect2, Gad2, Mtr, Lefty1, Cenpe, Hif3a, Or10k2, Cdc40, Tmem132c, Wfikkn2, Smpd1,
Espn, Acsl1, Tpcn2, Mlf2, Gmppa, Spef1l, Alox12b, Vbp1, Nptxr, Psen1, Slc10a5, Chn1, Sbno2, Il27, Sub1, Upf3b, Lama4, Pou2af3, Scara3, Fxyd5, Trio, Mest, Bcl2, Cyth2, Tbc1d13,
Vil1, Ubald2, Ccnd2, Il16, B4galt1, Ms4a1, Txlng, Egr4, Nkx6-1, Dpysl5, Zbtb8a, Cyp1a1, Gnpnat1, Arl8b, Dpy19l2, Vash2, Serpine2, Gm14325, Tsc22d1, Trbv21, Pla2g12b, Sptssb, Naprt, Il31ra, Klhl28,
Ciroz, Or13n4, Rnf125, Pkmyt1, Rnf14, Kcng2, Arc, Rlim, Csrp2, Snap91, Cyp1a2, Vmac, Mmp2, Gm13278, Fhl1, Txnl4a, Asb11, Gpx2, Osbpl5, Kctd13, Trmt112, Syne3, Mcm3ap, Hhat, Gid4,
Atr, Iqch, Cers5, Tnfrsf13c, Oxnad1, Tada2b, Irx6, Slc17a5, Thy1, Ankmy2, Hpdl, Trim69, Acsl5, Slc39a11, Shisa8, Atp23, Gm5617, Chd7, Sp100, Dcstamp, Gse1, Ccdc190, Cbln2, Gstt4, Dhx35,
Gm5111, Pafah1b2, Wdr86, Rab7, Galnt7, Ptprn, Trpd52l3, Ebf4, Fam13b, Gm867, Hadhb, Galnt13, Cab39l, Gla, Zfp605, C4b, Kat6a, Capn5, Tafa2, Ncoa6, Tmtc3, Heg1, Chrdl1, Lepr, Cd44,
Naa15, Arid5b, H2bc7, Tmem237, Tmem191, Usp1, Abcg2, Slc30a5, Vav3, Rprml, Lama5, Brd4, Pcdhga8, Parp2, Hacd1, Fras1, Cyp2j5, Polr1g, Cavin1, Slc1a3, Usp45, Pars2, T, Rcc1, Aicda,
Dph6, Cuta, Septin10, Zfp182, Zfp358, 9430097D07Rik, Wipi2, Usp42, Col7a1, Stx1b, Myo1f, Polm, Tusc2, Frmd4b, Pram1, Dock5, Uso1, Mgme1, Ireb2, Psmb11, Apcdd1, Foxj1, Trem1, Irf2, Rras,
Clec2e, Zswim6, Ptprg, Nuak1, Sprtn, Tcl1, N4bp1, Uri1, Grm4, Cd1d2, Rxrg, Nell1, Rbck1, Col9a3, Scn5a, Cd300e, Mocos, Dhcr7, Trpm6, Klhl38, Usp53, Fam90a1b, Abcc3, Eif4b, Stard4,
Or5m10, Sctr, Nap1l1, Traj29, Rapgef6, Zfp28, Atp6v1b2, Tmem70, D17H6S53E, Slc35b4, Slc25a53, Dtl, Cdc50b, 9330161L09Rik, Plekhm3, Atp6v1a, Gpr157, Tmem205, Slf2, Tmem67, Fam222b, Maip1, Rin1, Nuggc, Lrrc8e,
Trappc2l, 1700067P10Rik, Arih1, Scn2b, Atp8b3, Amer1, Slc51a, Itch, Brpf3, Pitx2, Katnal2, Lrp10, Gca, Thap3, Mafb, Nrsn1, Ehd1, Cubn, Flacc1, Rexo2, Herc1, Txndc5, Rps6kc1, Gas2, Zfp110,
Ugt8a, Map3k21, Necab3, Sh3glb2, Serpina3k, Pck1, Oser1, Aass, Tatdn1, Cep41, Irs1, Igsf5, Lgals2, Trav16, Setd1a, Ces3b, Vwa1, Nob1, Exosc10, Pjvk, Gstt2, Rps23, Kcnk6, Usp49, Ercc3,
Alkbh4, Grm1, 6430550D23Rik, Akap12, Scd3, Cdcp1, Ikbkg, Slc4a10, Mylk3, Pramel1, Atxn1, Troap, Spata1, Hmgb4, Sema5a, Timm22, Krtap5-21, Gadd45b, Igf2, Rpf1, Kctd12b, Ina, Elf5, Tex44, Dppa2,
Tp63, Npr2, Acvr1b, Gps2, Mcc, Cnih4, Nsmce2, Alox15, Crcp, Cyp3a11, Tmppe, Cxcr2, Nr6a1, H2-Ob, Atp6ap1, Opn3, Muc13, Sgk3, Tma7, Gal3st4, Col11a1, Ica1l, Pspn, Gypa, Ccdc106,
Eef1b2, Arl3, Sclt1, Zfp750, Apcs, Yeats4, Dtx1, Elmod3, Ighv8-6, Napb, Abcc6, Tspyl1, Prss43, Magi2, Hao1, Lamp1, Hus1b, 1700064H15Rik, Homer2, Txnrd3, Rhoc, Rps6ka2, Efna5, Leo1, Bhlha15,
Arhgap8, Nme8, Caprin2, Gjd2, Rab12, 4930519P11Rik, Taf9b, Vopp1, Hbp1, Poll, Ogfr, Slc9a9, Tada2a, Muc17, Lin9, Cd274, Lpar3, Golga7, Prodh2, BC035044, Gde1, Scn9a, Phb1, Ubxn8, Ahsg,
Il33, Wdcp, Dpysl3, Dnaaf5, Nup50, Efnb2, Spa17, Dyrk1b, Klhl40, Fibin, Ndufa8, Sh3pxd2b, Gm11146, Bcl7c, Dync2h1, Tgfb1i1, Trav16d-dv11, Sec16a, Zbtb18, Jarid2, Zfp532, Cox7a2, Kif23, Plekhb2, Hdac1,
Rec8, Mamld1, Ikbip, Wipi1, Apol9b, Pla2g10, Srp19, Wsb2, Gpatch11, Fam171b, Itpkc, Fam161a, Itga9, Arl14epl, Mall, Zfp599, Rpl36, Fxyd4, Actg2, Cfap36, Slc61a1, Spout1, Lrrc8b, Hoxb7, Katnip,
Herc2, Cstdc6, Nadsyn1, Sbf2, Rnf19b, Rrm2, Cnksr1, Rnf10, Adgrg5, Oas1b, Icos, Secisbp2, Slc2a7, Nrp2, Epsti1, Cirbp, Slc25a15, Twsg1, Traj22, Rps13, Ccdc169, Bcat2, G430095P16Rik, Tfeb, Dpp7,
Oscp1, Tenm3, Zfx, Mettl25, Klc1, Col3a1, Ntrk2, Copb2, Fam174a, Med30, Armc2, Ptp4a2, Fbxo7, Cfap251, Tead3, Tpra1, Dmrtb1, Epha6, Igsf1, Tmem87b, Rab39b, Col4a2, Syt8, Misfa, Cyp2j9,
Enkd1, Tedc2, Pdcd2, Primpol, Armcx3, Ppa1, Oxr1, Dtd1, Gapvd1, E2f8, Ggt1, Raver2, Thsd7b, Padi3, Arhgap45, Tmem132b, Masp2, Ceacam2, Tmem52, 3110001I22Rik, Hspg2, Bclaf3, P2rx1, Snupn, Abitram,
St8sia5, Epdr1, Zfp984, Cldn22, Ctxnd1, Txndc15, Rangrf, Erln, Wbp1l, Mta3, Atp2a3, Gpr176, Dcaf7, Lrrc38, Pold4, Raver1, Rgs5, Slc25a48, Fblim1, Riiad1, Tmem8b, Pfas, Defb36, P2ry13, Scn1a,
Dcaf6, Cd200r4, Igbp1, Arhgap27, Mboat2, Traf6, Rrh, Ccdc102a, Dhodh, Dclk1, Sipa1l1, Mcfd2, St8sia1, Glud1, Capsl, Snrpa1, Rassf6, Bcl3, Alkbh3, Lgr6, E2f7, Gapdhs, Ifnl3, Commd1, Elp3,
Nhlh1, Ttc5, Ccr8, Tmod3, Gm10959, Glo1, Map3k12, Rhbdl3, Acad12, Tle3, Ube2c, Wnt10a, Otud7a, Nr1h5, Psme3ip1, Ccdc87, Spg11, E2f2, Cd300a, Slc25a35, Asphd1, Nprl3, Ggnbp2, Ccdc69, Cd38,
U90926, Ubqln4, Nudt13, Fmn2, Ecel1, Scfd1, Vwa5a, Phf20l1, Borcs6, Cert1, Pom121, Prelid2, Adgrb1, Cs, Fhip1b, Plekhg1, Cdc25b, Ndufa3, Fndc11, Tomm20, Tbc1d14, Abcb11, Lsm6, Dph3, Commd2,
Kcnt2, Psmd5, Stk25, Szrd1, Ccl20, Haus8, Trim35, Taf11, Bzw2, Ebf1, Zfp91, Pcdhga11, Slc38a12, Pnldc1, Caly, Eif4ebp3, Smarcd1, Rnf11, Dmtf1, Zfp444, Nt5m, Nrarp, Arpc1b, Egr1, Gm11733,
Tsks, Chl1, Adamts2, Crlf2, Lipn, Mvp, Stk31, Adnp, Fut10, Cep44, Klhdc1, Slc2a2, Asb2, Prtg, Rapgef1, Sfrp2, Lysmd4, Scg5, Slc7a4, Erich5, Mcu, Trmt5, Cog1, Tarbp2, Rph3a,
Camkmt, Trpm1, Trpv4, Cep70, Dnajc5, Smim17, Mnd1, Hmga2, Nagpa, Podxl, P4htm, Spry1, Khdrbs2, Gm3625, Abcg4, Lsm11, Tmem243, Irf2bp1, Apex2, Zfhx2, Tm9sf5, C4bp, Mia3, Ppm1j, Cox8c,
Rgs10, Akap10, Tmem69, Got2, Gm10032, Malt1, Ckap4, Hltf, Znrf1, Or12j3, Creld1, Ankk1, Smpd4, Pign, Zfp945, Gtf3c3, Vtcn1, Utp15, Mapre2, Calcoco2, Depdc1a, Ppp2r2d, Prxl2b, Psen2, Pomgnt2,
Etv5, Atp5f1c, Plppr4, Foxo4, Cspg4, Mrps14, Pmpca, Ica1, Ticam2, Cdk18, Gins3, Irf2bp2, Mcoln1, Pex11a, Actr2, Aldh5a1, Cd276, Mybpc1, Gcnt1, Traf4, Wif1, Foxp3, Garnl3, Glrx, Diablo,
Dpp6, Lrrc1, Cd300c, Or52n4, Cul2, Trp53rkb, Stk38, Zbtb45, Lrrc41, Myo6, Khdc4, Epm2a, Rpp14, Rmnd5a, Aldh3a2, Tafa4, Pcdhgb6, Tent5a, Frem1, Cdk1, Cgn, Fli1, Cimip2c, Ninj2, Zfp276,
Alpk2, 8030441M13Rik, Mdk, Tdrd6, Mettl23, Ndufa7, Map3k10, Ap1m2, Insig1, Palb2, Alg6, Mau2, Impa2, Zfp407, Cdca7, Mylk2, Ptges2, Colgalt1, Hprt1, Gm1110, Hoxc12, Mmp25, Proz, Mkln1, Rb1,
Msmo1, Moxd1, Hoxb1, Nostrin, Rita1, Ccdc62, Gab1, Depdc7, Gm3336, Cngb3, Pdia5, Ttll12, Zdhhc7, Rc3h1, Slc10a6, Gm14406, Morn2, Gsg1l, Pdgfc, Wdr46, Osbpl10, Wtap, Nhej1, Skor1, Trim45,
Ric8a, Ranbp9, Abcf3, Bbox1, Zfp53, Ppp1r1b, Bpifb4, Hjurp, Yars2, Cdh1, Olfm4, Slx4ip, Gnat1, Gng8, Zcchc17, Uhrf1, Qrsl1, Ighv1-85, Trappc9, Ly75, Ncapg2, Gm11060, Acox1, Kcnj2, Kdm5b,
Il27ra, Chp1, Amacr, Kctd10, Tmem213, Tipin, Ppp1r14d, Adamtsl2, Synj2, Cdh15, Psg16, 2310057M21Rik, Mypop, Cdx1, Nek11, Dglucy, Zfp36l3, Hrh1, Sgsh, Fpr1, Gdap1l1, Rasl12, Pbdc1, Fam98c, Samd4,
Cd80, Lrrc18, Clca3a1, Cap1, Trafd1, Utf1, Vat1l, Scn3a, Cdc5l, Phlda3, Wdr3, Dnajb6, Dctd, Six3, Ginm1, Negr1, Tspan5, Cbx4, Eid2b, Fermt1, Optn, Pgd, Elk3, Rmnd1, Akain1,
Etv4, Gm26620, Mcts2, Senp3, Mkrn2, Gtsf1, Sun3, Gm37240, Nfia, Rhot2, Nmt1, Prrc2b, Zfp819, Rps6ka5, Ecd, Zmynd11, Stard7, Rcc1l, Psmb3, Eif4e2, Gm20683, Hvcn1, Pdk2, Rapsn, Sash3,
Epb41l3, Psmd2, Aff4, Gal3st3, Mcf2, Msrb2, Prkaa1, Smurf1, Mpig6b, Elavl2, Gprasp3, Maged1, Strc, Fundc1, Edn2, Nisch, Dr1, Micu2, Zfp948, Pgam2, Gm20422, Tspear, Spcs1, Ap3b1, Zfp943,
Fam114a2, Hmga1, Ppil3, Map2k1, Hdac10, Ddx19a, Zw10, Vnn3, Klhl20, Derl3, Angel1, Ubr7, Zfp335, Ca12, Mndal, Slc13a4, Polr3g, Tmem89, Prss53, C9, C7, Tmsb15b1, Fbxl14, Tmem94, Zfp704,
Hip1r, Exosc8, Cxcl12, Eif4h, Igkv10-96, Hmcn2, Ptprn2, Ryr1, Zfp61, Dhx34, Traj27, D8Ertd738e, Sap30l, Sfmbt2, Mpo, Pop1, Ubtd1, Gast, Mfn1, Gtf2i, Zfp638, Zbtb46, Kctd8, Senp7, Ogdh,
Nckap5, Itga5, Lpar2, Ppwd1, Hs1bp3, Efcab9, Ccdc188, Marchf7, Insl3, Impdh2, Rprd1b, Zbtb8os, Cript, Rabif, Zfp772, Kcnc1, Dhx36, Tmem26, G3bp2, Clk1, Dsg2, Serpind1, Dock11, Arfgap3, Wnt10b,
Acsm1, Riox2, Smim5, P3r3urf, Chfr, Mpi, Mn1, Cox20, Adam8, E130208F15Rik, Pik3cd, Hacd3, Pxdn, Dxo, Spry4, Topbp1, Rnf7l, Glmp, Rora, Gm6034, Gpr137, Dio1, Mms22l, Abca5, Baiap2l1,
Ifit1bl2, Vps39, Vamp4, Mul1, Crbn, Zfp972, Trav2, Piezo1, Enpp4, Airim, Shb, Trdv2-2, Mars1, Fscn2, Bag5, Gatc, Lamb3, Cby2, Lrrc40, Snai3, Prpsap2, Ank1, Dpy19l1, B630019K06Rik, Gp1bb,
Cyp2c55, Vipr1, Ptp4a3, Wdr77, Tmem258, Nfkb2, Fadd, Arid1b, Inpp5j, Meaf6, AA986860, Kdelr1, Fbxo41, Kitl, Tmeff2, Nacc1, Dact2, Wipf3, Klrd1, Nol10, Gjb5, Per2, Eda, Myt1l, Ppp4r3b,
Ythdf3, Vti1a, Ildr1, Tlr6, Sec63, Myot, Rpa3, Asic1, Lrrc25, Mt3, Bmp6, Kdm4d, Tmem263, Igfn1, Chrne, Szt2, Cdc42ep4, Zfp74, Lum, Lrr1, Cryz, Dnaja2, Praf2, Pappa2, Dennd3,
Tnfaip6, Pde8a, Cdk5r1, A930004D18Rik, Pds5a, Fer1l4, Eif3e, Elmo1, Ibsp, Idi1, Tm7sf3, Hnrnpl, Tmem219, Piga, Gm9936, Tg, Zmat4, Zfp937, Bmal2, Caml, Gngt2, Trmo, Dnajb11, D130043K22Rik, Nefm,
Plpp2, Or2b11, Armcx1, Gnl2, Nt5dc1, Sspo, F2rl1, Kcnq2, Zmym2, Gm20503, Fbrsl1, Usf1, Shisal2a, Smcr8, Atg13, Parn, Pfdn1, Cdc7, Rsph3a, Rpp38, Prr35, Exosc9, Dleu7, Ppp1r13l, Acad11,
Tmem35b, Pramel6, Heatr5a, Ube2g2, Ash2l, Pagr1a, Lgals12, Cpe, Senp8, Snhg16, Lrrc75b, Ndc80, Mrln, Erich6, Enpp5, Ighv6-5, Cldn5, Med27, Cox19, Oat, Nmi, Pdik1l, Tars1, Sh3pxd2a, Ociad2,
Sirpd, Gtpbp2, Dexi, Med25, Crebl2, Retreg2, Ndufs2, Rnase12, Nt5c3, 2610008E11Rik, Fndc1, Rad54b, Abca6, Wdr25, Atg101, Tnfaip3, Timm50, Arpc4, Carf, Gadl1, Zfp382, Nxpe4, Cabp7, Arrdc1, Zbtb9,
Marchf5, Lrrn4cl, Gjb4, Hdx, Rad21, Ssbp1, Gimap9, Pkd1l3, Slco2b1, Duoxa2, Or5b98, AI854703, Pus10, Hspa4l, Zfp454, Nthl1, Zbtb7b, Dera, Itga10, Ticrr, Lrrc8a, Zdhhc4, Snrpd1, Mrps18a, Nxpe2,
Pigk, Ciao2b, Elovl5, B4galnt4, Ccnl1, Gm42715, Cort, Brca1, Cpn2, Tpt1, Lims1, Kcnh8, Hes7, Stpg2, Tnni2, Brsk1, Maob, Tmem230, Tnks, Npy4r, Ramacl, Slc7a1, Hoxb4, Efemp2, Zfp551,
Lpin2, Zbtb2, Atad2, Pmm2, Mid1, Hspb9, Mon1b, Sfrp1, Kank1, Dusp1, Pigz, Pcdhga1, Tmem81, Bet1l, Gja4, Lyplal1, Dyrk4, Gkn3, Cpb2, Ccdc107, Zfp26, Cdh4, Tti1, Tfam, Ywhab,
Samd11, Selenof, Spink2, Sos2, Dmrt3, Prps2, Mbl2, Man2a2, Cmc4, Trim68, Elovl4, Rpl15, Dpt, Polr1b, Edil3, Myh13, Ntmt2, Ribc1, Morn5, Smndc1, Uckl1, AW146154, Fbxl5, Lrrc74a, Septin8,
Kank4, Tmem278, Cers6, Rfx6, Krt36, Mapk4, Rab3a, Vangl1, Amhr2, Usp5, Tbcc, Lmx1a, Cnpy3, Zfand5, Elac2, Dlg1, Ighv5-9, Bltp1, Fam20b, Cdkl2, Ccdc54, Plg, Fam219a, Eif2b1, Pdcd1,
Ddx17, Tlcd4, Eif3k, Gm10337, Lmod1, Fgd5, Mlf1, Mzt1, Htra3, Elapor2, Ccnd1, Sdhb, Gm28038, Tdrkh, Peg3, Arpc1a, Ift70a2, Proser1, Astl, Zfp280c, Vma21, Mab21l1, Bmf, Stambp, Uncx,
Wdr19, Erbb4, Nyap1, Kcnmb2, Cdh18, Lin52, Hmgn5, Scml2, Mrpl54, Il17re, Sh2d1b1, Kansl3, Tigd2, Fmnl1, Zbtb43, Abhd2, Mgam, Ppp2r1a, Lrba, St8sia4, Pik3r3, Pan3, Cfap47, Srp72, Sugt1,
Npepps, H1f3, Fam76a, Cp, Chat, Cnnm4, Ube2v2, Rab26, Ntm, Acot8, Arsj, Pde6h, Rab36, Rcan3, Cotl1, Zfp397, Egfl7, Mlx, Cables2, Rhd, Cep95, Nup160, Gpcpd1, Bltp3b, Tsn,
Qars1, Fdft1, Slco1a6, Yod1, Ell, Cmc2, Slc35d1, Nr0b2, Ccdc66, Zfp143, Morn4, Rnaseh1, Dnajc10, Aox1, Sema4c, Sec61bl, Vipas39, Kdr, Hgfac, Naalad2, Mrnip, Cst7, Zfp462, Syt6, Fcho2,
Ccnj, Tasor2, Zfp800, Nol8, Mynn, Fam32a, Slc40a1, H2ac1, Btbd6, Cacna1i, Apob, Slc67a1, Gm17535, Pcdhb21, Diras1, Calhm4, Scamp4, Sh3rf1, Pik3ap1, Bex3, Zfp512b, Zfp790, Slc22a13, Thumpd2, Snai2,
Med22, R3hdm1, Cybc1, Pex13, Btla, Spink12, Rplp2, Slc33a1, Ankrd6, Tmprss12, Sult4a1, Dlc1, Marchf2, Serpine1, Cd36, Bhlhe41, Kri1, Qsox1, Casp8ap2, Pfkfb4, Bbs2, Gk5, Trnt1, Ndufa12, Arpc5l,
Cryga, Noa1, Afg3l2, Lpin1, Large1, Retreg1, Hnf1a, Atp6v0c, Eif3g, Uggt2, Trhr2, Tcf21, Ubap2, Atp5mc3, Surf2, Akap8l, Bicd2, Tspan17, Sdr16c5, Tk2, Tert, LTO1, D030025P21Rik, Gpi1, Get1,
Pdxp, Trim14, Cd59a, Smurf2, Kantr, Dmap1, Mtx1, Tbc1d7, Cryba4, Adamts12, Ccin, Mta2, C2cd4b, Arhgap31, Lgi1, Exoc4, Gosr1, Strn4, Pde6a, Siae, Fbxo38, Mettl3, Spg7, Lamtor1, Cntn4,
Lin7b, Slc6a19, Pxdc1, Armcx4, Ndufb3, Samd1, Ptprk, Ctxnd2, Txnrd1, Macrod2, Slc34a2, Capn6, Gm26938, Or1e1f, AW551984, Adprhl1, Arl6ip4, Rbl2, Tmem265, Commd10, Lrrc73, Pmm1, Gm11110, Nabp2, Pdzd9,
Aldh1l1, Tnnc2, Crybb3, Tlcd2, Slc35b1, Dcaf4, Gja5, Tas2r41, Hsd17b8, Serpinb6b, Unc5d, Fgf22, Slc25a44, Lrp4, Stard3, Stat3, Diaph3, Mipol1, Nucks1, Capza2, Spidr, Lin37, Bhmt, Ttc39b, Igkj1,
Hras, Maneal, Tspan9, Dpysl4, Nol4l, Gm10188, Slc16a11, Gdf2, Slc28a2b, Spaca1, Vcan, Dhx32, Hdac6, Notum, Mrpl11, Ttc24, Tshz3, Slc7a6os, Galnt3, Pds5b, Wnt6, Dpy19l3, Auh, Mpp7, Babam1,
Smo, Ppp1r15a, Ostm1, Ccdc120, Hccs, Atp6ap2, Nagk, Rsbn1, Serpinb9b, Yipf5, Rufy3, Gpatch1, Ndufb2, Twf2, Mgarp, Zdhhc24, Sox17, Rybp, Lztfl1, Zfp113, Rala, Fam78a, Ier3, Marveld3, Prep,
Etfbkmt, Glrp1, Idua, Ldhd, Znfx1, Htr4, Mre11a, Arnt, Mamstr, Vapa, Enpep, Krtap4-25, Pcdhga12, Nipal1, Arl8a, Ptger3, Nav2, Lmntd1, Selenov, Nxpe5, Pomp, St3gal2, Plscr4, Plcg1, Icam5,
Zfp946, Gm11168, Spryd4, Ppip5k1, Ift22, Dkk2, Alg12, Tnrc6a, Zbed3, Fmod, Hecw2, Tubb1, AU018091, Zc3h10, Tmem229b, Vars1, Mrpl43, Crlf1, Rab3c, Rassf8, Cep290, Cfap298, Eef1e1, Ids, Gm4707,
Gm17268, Fah, A930033H14Rik, Smim45, Cimip2b, Cacng7, Itpkb, Strip1, Krt13, N4bp3, Ap5s1, Borcs8, Uhrf2, Ces1e, Gtpbp8, Sir2l1, Rbpjl, Sema6c, Rrm2b, Zfp319, Zfp521, Inafm2, Rbmxl1, Slc32a1, Tab2,
Spire2, Ap1s1, Actl9, Irgq, Psmb8, Wdr13, Efnb1, Pum3, Fam216a, Plod3, Gpbp1l1, Tmem222, Selenon, Ccdc59, Rinl, AI606181, Api5, Ak7, Kif26b, Pacs2, Atox1, Msr1, Slc6a12, Hnrnpul1, Ankmy1,
Slc2a4, Haus6, Akr1c19, Gpr173, Tagln, Nectin2, Mfsd2a, Cwh43, Traj25, Snapc5, Tmprss6, Them6, Itgax, Ppp1r11, Hist1h2ap, Gm266, Cimip5, Rbms1, Or11m3, Gpsm3, Gpr180, Slc15a4, Cd300lg, Rev3l, Cfap91,
Zmynd15, Camsap1, Tll2, Rpia, Gm14393, Kcnj6, Galns, H2ac15, Ptpn6, Dcaf10, Nme7, Timm23, Ncam2, Btbd10, Ing4, Rragb, Pcdhga3, Heca, Sv2a, Dlx2, Zfp960, Csf2rb, Myoz1, Abcc9, Chdh,
Flrt3, Aspa, Ctps1, Ehd3, Lrrc3, Tnni1, Nfya, Glrb, Rpl7, Ezh1, Map1lc3a, Dnajb1, Lingo1, Asb6, Gorasp1, Palm, Fzd6, Prss48, Stk4, Adamts19, Gtf2f2, Epn2, Sorbs1, Dtx4, Hoxc8,
Sik3, Irf5, Xrcc4, Dnpep, Mrpl48, Sypl2, Bhlha9, Trem2, Spns2, Rcbtb1, Ankrd60, Map3k8, Cd84, Trim16, Nat2, Sco1, Amn1, Mettl9, Mrpl15, Gm49948, Abtb3, Camkk2, Iglv1, Pcyox1, Ssh3,
Gm10964, Ccdc184, Abca4, Hpd, Treml6, Ddx54, Slc6a3, Fmo6, Azi2, Glis1, Bean1, Gpr84, Gm42688, Ube3b, Kif13b, Aen, Cpt2, Flvcr2, Epha8, Pcdhb8, Gjb3, Pdcd11, P4ha2, Hnrnpa1, Nr2c1,
Aire, Sned1, Orai2, Trrap, Syk, Tmcc3, Batf, Klhl9, Traf2, Naa40, Mrpl53, Wnt5b, Grpel1, Ubr5, Sp6, Ms4a6c, Zc3h13, Cdh20, Dennd2c, Krtap2-20, Vcl, Sox7, Trim9, Nek4, Slc52a2,
Setd5, Gm3468, Dnase1, Cd226, Galc, Srsf6, Twist1, Rbfox2, Gtf2e2, Grin1, Megf10, Aknad1, Rpap3, Rap1gap, Clmn, Grina, Gm15557, Nipa1, Kars1, Csnk2a1, Gata5, Eif4a3, Tomm70a, Nle1, Jakmip1,
Ttc13, Kcnmb4, Fstl4, Bet1, Rgs18, Fam234b, Tgfbi, Rab27a, Zfhx3, Etfrf1, Ddx18, Galr2, Mfsd11, Zfp609, Cep97, Tle4, Wdr41, Vezt, Ift46, Rsrc2, Tcerg1, Wdfy4, Smcp, Map2k4, Sult5a1,
1700006A11Rik, Or8d6, Zdhhc20, Med12, Glt1d1, Isy1, Chad, Gm3086, Pdyn, Baat, Lilra6, C2cd3, Gm10308, Ydjc, Acads, Kctd7, Lrrc17, Evc, Ier3ip1, Fbxo8, Gpr37, Ap2s1, Camsap3, Hrct1, Kank3,
Acot2, Klf11, Tmem215, Bivm, Hnrnpab, Isg15, Ice2, Prr23a3, Vrtn, Ccne2, Ankrd10, Cbx7, Cep126, Dock6, Vim, Pdpr, 4930474N05Rik, Uqcc2, Ruvbl2, Chac2, C2cd4c, Actr3b, Polb, Faim, Tmem45a,
Arl13b, Stc1, Fsip2, Dlgap2, Arhgef9, Ciao1, Zan, Dmwd, Tbpl1, Anxa5, Zfp420, Sppl2a, Hexb, Dffa, Zfp386, Trak2, Lamtor5, Wwp2, Hlcs, Pitpna, Gba1, Msl2, Ppp6r1, Anapc1, Wnk1,
Cat, Pabir1, Trarg1, Por, Hdac5, Asphd2, Slc35f5, Hpx, Iws1, Fkrp, Cask, Sfxn4, Arl16, Accs, Gm16181, H3-3a, Zscan20, Nkx2-5, Zfp707, Rxfp2, Fam221a, Zmat5, Nlrp4f, Mapk7, Rgl3,
Cdo1, Or6d12, Cox7c, Chil3, Or9s14, Zmat1, Lat2, Prkcd, Trim12a, Ndrg3, Prpf6, Efna4, Cyp2a12, Keap1, Cbx1, Mcm4, Morc3, Zfp709, Or10j2, Thap2, Pik3ip1, Col8a2, Npff, Frem2, Gadd45gip1,
Hook3, Sfxn1, Mblac2, Klf15, Cmtm5, Mdga1, Rcor2, Tmem52b, Nol11, Tns1, Ajap1, Pnpla3, Ccdc92, Pcp4, Dusp13, Dmac2l, Mrm2, Eif4e, Pip5k1b, Aqp8, Higd2a, Kin, Apol7a, Isca1, Tafa1,
Ass1, 1110004F10Rik, C1qtnf7, Fam81a, Fstl3, Vps50, Adam33, Snx1, Col25a1, Med29, Lgi3, Foxr1, Psma2, Mterf2, Gabra4, Cdc50a, Mavs, Fpr3, Tmem170b, Adgra1, Dynlt4, Cpsf4, Vps13b, Zfp141, Agbl3,
Ccdc177, Klrb1b, Mettl5, Mmrn2, Pomk, Trex1, Tubb3, Mtln, Ftdc1, Bdkrb2, Slc26a2, Clec7a, Malsu1, Mtrex, Acsl3, Gbx1, Socs7, Cd19, Spic, Gm5475, Tgm3, Erlin1, Itgb3, Stx8, Lsm10,
Trappc8, Aldh2, Adh7, Sox6, Ucp1, Crispld2, Prmt2, Runx1t1, Mindy1, Adad1, Rpl10, Emc1, Id3, Rps6kl1, Cfap58, Gpat4, Prr36, Ifi214, Med6, Larp6, Fcer1g, Htr1f, 2310009B15Rik, Snta1, Pank4,
Tarbp1, Cyp20a1, Esco1, Slc11a2, Col13a1, Sod2, Gm42957, Ctsll3, Slc25a34, Rrp1, Phyhipl, Adam1a, Dock3, Tlr5, Rest, Spp2, Rps6, Mapre3, Pi4kb, Rft1, Prox1, Rcsd1, Guk1, Klhdc10, Mmp24,
Degs1l, Grem1, Dlx6, Acbd7, Abcb7, Lrfn3, Slc30a10, Itgb6, Gda, Dlg4, Actn2, Ppp4r2, Zfp992, Cldn11, Itsn2, Tmem141, Ccdc88a, Otc, Ift52, Mrpl36, Gm28305, Atp6v1c2, Slc6a6, Fam3a, Sowaha,
Tbc1d8b, Zfp106, Nxnl1, Sgsm3, Kiaa1522, Ch25h, Klf9, Dad1, Creld2, Cenpw, Spint2, Lman2, Dsel, Trappc1, Epb41, Foxred2, H2-T13, E2f1, Fut7, Rab3gap2, Agbl4, Zfp395, Sat2, Ptafr, Prkd3,
Fmr1, Mcam, Hnf1b, Fzd7, Oacyl, Zfp974, Cyp2u1, Rfpl4b, Rpl26, Abcd4, Dcaf1, Cd200r3, Lrrc74b, Cxcl11, Cgrrf1, Flt1, Rab11fip3, Lama3, Capn2, Eif4g1, Fbxl3, Tmem242, Trp73, Clip2, Cavin4,
Fads3, Cd14, Wdr72, Adamts9, Arf3, Shroom3, Ncmap, Dok4, Cyb5rl, Postn, Ubxn2b, Rspo1, Pbx2, Syp, Il11ra1, Nuak2, Cpne3, Cbr1, Traj43, Trbj2-7, Rab18, Amh, Gpx1, Rptor, Lsamp,
Tmem40, Rpl24, Eya1, Lrrc51, Lcmt1, Ifi211, Kctd17, Slc22a7, Caskin1, Smarcb1, Thsd7a, Tdrd3, Zbtb25, Padi4, Selenop, Cntn2, Dis3, Zfp146, Rbbp9, Clxn, Trdv5, Tbx10, Lysmd3, Tomm7, Ptpn23,
Cd300lb, Mfap3l, Foxm1, Slx9, Pnpla8, Dapp1, Usp9y, Rasgef1b, Arhgef39, Eri3, C1ql3, Inpp4a, Magi3, Hddc2, Syap1, Mrpl24, Ifnb1, Tmem9b, Rps6kb1, Sp7, Slc2a10, Mael, Cnppd1, Cyhr1, 1700069L16Rik,
Golga4, Dip2a, Cacybp, Espl1, Celsr3, Kbtbd2, Usp19, Bub1, Ubd, Cpsf2, Mrpl33, Cebpd, Hyls1, Rnps1, Hs6st1, Gpr137b, Bysl, Xdh, Ighv8-4, Rhbdd2, Rrp36, Cerkl, Ndufb8, Zfp882, Asz1,
Slc9a1, Sfmbt1, Gm20662, Traj23, Cct3, Sart3, Hoxa5, Nt5c1a, Fhad1, Trim6, Tle1, Asb4, Klk15, Tgoln1, Lnx1, Acp6, Golt1a, Tph2, Msh5, Mrps15, Pde4dip, Neu1, Ube4b, Tspoap1, Csrp1,
Tex19.1, Mboat1, Yif1b, Gfm1, Gpr146, Mgat3, Fetub, Gins2, Gbgt1, Sh2b3, Tcp1, Grk6, Mon1a, Kif5c, Pcx, Cfp, Fosb, Or4d10, Epha3, Adi1, Gmnn, Ccnjl, Hspb6, Sirpb1b, Zfp697,
Kif20b, Fut1, Gpr62, Camk2b, Smc2, Apex1, Tgif1, Irak3, Pkp1, Hk3, Ano6, Tango2, BC051142, Akr1d1, Plcb4, Ryk, P3h1, Irs4, Crb3, Saxo6, M6pr, Zfp62, Fbn1, Epas1, Gm5113,
Pycard, Mt4, Stn1, Trim30c, Pde9a, Osbp, Crtac1, Ptgs1, Arid5a, Pfkfb2, Hars2, Rpgr, Ormdl1, Tspo2, Fabp3, Ankrd45, Vps28, Eif3h, Asf1a, Serf2, Lypd6, Ppl, Armc6, Ttr, Stx1a,
Srm, Ahi1, Ms4a4c, Comt, Rassf10, Zkscan6, Selenok, Gm10912, Kcnk9, Ppp2ca, Popdc3, Flvcr1, Smarcd2, Usp29, Zfp354b, Pdia3, Ddx4, Csta3, Gm10521, Kctd6, Rplp0, Golt1b, Il1rap, Tmc6, Vamp1,
Zfp24, Btf3, Vmn1r77, Cyp2j13, Syvn1, Dlgap1, Adipor2, Dut, Depdc1b, Pcyox1l, Rtn1, Dnaaf10, Extl2, Foxl2, Nudt19, Sorbs3, Rexo4, Ddx41, Rbfox1, Ergic1, Kcna3, Zscan4d, Eif3j1, Aadat, Hipk3,
Fancl, Rae1, Rgs7bp, Plxna3, Zfp457, Fam162b, Calhm1, Abraxas2, Rnf17, Ralgapa1, Phf11b, Asxl3, Traip, Mff, Or2t26, Cox6b2, Wfdc15a, Usp2, Ccn3, Alg10, Ermp1, Wdr59, Hemk2, Lclat1, Ankrd53,
Adam1b, Pcp4l1, Ptger2, Irak1bp1, Nvl, Rtraf, Ppcs, Tex13b, Tnfaip2, Cdhr18, Wfdc2, Atf7ip, Bdnf, Dact1, Xrn2, Vax1, Pdlim1, Zfp597, Pdzd11, Fcrl1, Ptrh2, H2-DMb2, Ift54, Dipk2a, Snx4,
Acta2, Kcne4, Ndufv1, Pcdha1, Dag1, Cby1, Ccdc112, Rpn1, Tex24, Cfi, Pttg1ip, Rnd3, Dync2li1, Fbxo43, Slit1, Fip1l1, Zfp109, Ankrd40, Comp, Mbd3, Afmid, Pirt, Wwp1, Plpp7, Sqle,
Zfp664, Twf1, Rhox5, Kdsr, Uqcrh, Nrg3, Ctla2a, Arid3b, Stxbp5l, Myadm, Rag2, Atg14, Lsm14a, Cd33, Ccdc18, Sh3bgrl, Mex3b, Gm21983, Ttyh2, Pla2g1b, Pomt1, Cct8l1, Crx, Sos1, S100a16
